# heparin cofactor II deficiency

Organism: Homo sapiens
Source: Rat Genome Database disease ontology annotations
Evidence codes: EXP inferred from experiment; IAGP association of genotype and phenotype

A thrombophilia characterized by increased risk of thromboembolism that has material basis in heterozygous mutation in the HCF2 gene on chromosome 22q11.21.

Genes annotated directly (2):
- EIF4G3 (eukaryotic translation initiation factor 4 gamma 3): IAGP from ClinVar PMID:25741868
- SERPIND1 (serpin family D member 1): EXP from CTD; IAGP from OMIM

Identifier: DOID:0111901
Synonyms: HCF 2 deficiency; HCF2 deficiency; HCF II deficiency; SERPIND1-RELATED CONDITION; susceptibility to thrombophilia due to heparin cofactor II deficiency; THPH10
Parent terms: is a autosomal dominant disease; is a thrombosis; is a thrombophilia
